Set: nucleotide catabolic process
Species: Homo sapiens
Database: Harmonizome dataset GO Biological Process Annotations 2025
Description: The chemical reactions and pathways resulting in the breakdown of nucleotides, any nucleoside that is esterified with (ortho)phosphate or an oligophosphate at any hydroxyl group on the glycose moiety; may be mono-, di- or triphosphate; this definition includes cyclic-nucleotides (nucleoside cyclic phosphates). (Gene Ontology, GO_0009166)
Link: http://amigo.geneontology.org/amigo/term/GO:0009166
Set type: biological process
Association: gene-biological process associations from curated gene annotations
Measurement: association by literature curation

Genes (7):
DERA, SAMHD1, VCP, DNPH1, NUDT15, NT5C1B-RDH14, NUDT3
